Organism: Homo sapiens
Source: DGIdb

Targets (6):
- MMP12 (matrix metallopeptidase 12): inhibitor; GuideToPharmacology
- MMP9 (matrix metallopeptidase 9): inhibitor; GuideToPharmacology
- MMP8 (matrix metallopeptidase 8): inhibitor; GuideToPharmacology
- MMP13 (matrix metallopeptidase 13): inhibitor; GuideToPharmacology
- MMP2 (matrix metallopeptidase 2): inhibitor; GuideToPharmacology
- MMP14 (matrix metallopeptidase 14): inhibitor; GuideToPharmacology

Compound: TP0556351
